abnormal epididymis epithelium morphology
Mus musculus (genes given as human orthologs), Harmonizome dataset MPO Gene-Phenotype Associations

any structural anomaly of the layer of secretory cells which lines the epididymis (Mammalian Phenotype Ontology, MP_0004933)

Link: http://www.informatics.jax.org/searches/Phat.cgi?id=MP:0004933
Set type: phenotype
Association: gene-phenotype associations from phenotyping studies of knockout mice
Measurement: association by various assays depending on phenotype

Genes (16):
MFGE8, LGR4, PDGFA, PAX8, CYP11A1, EPHB6, MANBA, TRPV6, SERPINA5, FSHR, INHBA, BRD4, ROS1, BMP8A, ESR1, LHCGR
